diaphragm contraction
Homo sapiens, Harmonizome dataset GO Biological Process Annotations 2023

A process in which force is generated within involuntary skeletal muscle tissue, resulting in a change in muscle geometry. This process occurs in the diaphragm. Force generation involves a chemo-mechanical energy conversion step that is carried out by the actin/myosin complex activity, which generates force through ATP hydrolysis. The diaphragm is a striated muscle that is necessary for the process of respiratory gaseous exchange. (Gene Ontology, GO_0002086)

Link: http://amigo.geneontology.org/amigo/term/GO_0002086
Set type: biological process
Association: gene-biological process associations from curated gene annotations
Measurement: association by literature curation

Genes (1):
- GAA (alpha glucosidase)
